GO0040029 regulation of gene expression epigenetic
Rattus norvegicus, miEAA, miRWalk GO mature

microRNAs (1):
- rno-miR-132-3p
